CD4+ T cell, Stomach, Gastric Cancer
Homo sapiens, CellMarker 2.0

Cell Ontology: CL:0000624
Papers: Latency-associated Peptide Identifies Immunoevasive Subtype Gastric Cancer With Poor Prognosis and Inferior Chemotherapeutic Responsiveness. Annals of surgery 2020 (PMID 32511132)
Tissue: Stomach
Condition: Gastric Cancer

Marker genes (1):
- CD4 (CD4 molecule): experiment (PMID 32511132)
